Joubert syndrome 35
Homo sapiens, GenCC gene-disease validity submissions

Identifier: MONDO:0032570

Genes (1):
- ARL3 (ARF like GTPase 3): strong (autosomal recessive, Labcorp Genetics (formerly Invitae)) PMID:30269812; strong (autosomal recessive, G2P) PMID:30269812; strong (autosomal dominant, PanelApp Australia) PMID:16565502 PMID:30269812
